Organism: Homo sapiens
Source: Harmonizome dataset GEO Signatures of Differentially Expressed Genes for Diseases
Set type: disease perturbation
Association: gene-disease associations by differential expression of gene following disease perturbation
Measurement: gene expression by microarray

Increased expression (300):
PLEKHF2, COL3A1, MYH7, HDAC4, PKD1, PPP2R5A, NTRK1, PCDHB6, CMTM5, LARGE1, CHID1, SHF, RPLP0, SERPINH1, RHBDD3, FAM221A, NPPA, ZNF775, SPINT2, GPR153, CLU, PCP4, ENAH, CTSK, RASA3,
PTBP3, TCHP, LINGO1, CPAP, ANKRD23, FBXO10, STMN2, CHRNA2, CLEC3A, LUC7L3, ZNF48, ALDH1L2, DAPP1, IRX4, HACL2, GYS2, NLGN1, ZFHX3, PDE3B, CSRP3, ARHGAP28, TMEM129, DYNC2I1, CSDC2, RPRML,
BBS4, AKIP1, CERCAM, TYW2, RGS7BP, WNT16, IKBKB, ADCY3, SEZ6L2, CXCR3, PILRA, ATG16L2, ARL10, OAZ3, P3H1, TLK2, GPX3, SPHK1, KIDINS220, ERCC5, AVEN, ASIC3, LTA, PRLR, RFTN1,
G0S2, MXD1, AMT, SOX11, DISP2, NCKAP1L, ZEB2, RPL10, CNTN1, NCK2, ACTB, TTI1, IFT74, TPO, SLC38A7, DROSHA, RPS2, CSRNP2, EDC4, XRCC6, NIT1, ZNF462, THADA, TRPM3, SAMD11,
IFI16, SLC9A9, JAG2, EIF2AK2, TXNIP, FAM53A, EPPIN-WFDC6, DDR2, LHX2, RNF185, PARP10, MAN2C1, PDE1A, DNAJC2, COL13A1, EME2, XRCC4, SESN3, RBM43, GRIA3, CPA2, ANXA2, VCAN, PTGS1, ATAD2,
B4GALNT4, AK7, HTR1A, POSTN, PIK3CD, PIMREG, FOXE1, CSAD, CACNB3, ELAC1, PTPRC, PEX11G, LUM, CCDC80, RECQL5, ARL4D, BARD1, CHST8, CCDC62, IL10RA, BRCA2, VIM, ADRA2B, LCP2, SPHK2,
IFI44, FN1, CBLB, SULT4A1, TRIM46, ANKRA2, PAN2, S100A4, CDKL3, EIF3H, SKIC2, DOK1, SPRR3, NCAPH, GPNMB, HIVEP3, MEGF6, ISG20, LILRB4, FEV, LTB4R2, ENTPD4, ASTN1, COL1A2, EFL1,
CCND2, FGF14, PNPLA6, CD163, IRS2, LSP1, APEX1, GHRH, RCBTB2, USP32, PLEKHA5, RESP18, THY1, EPHB6, CALML5, RLN3, LRRC40, CCR5, LGR4, CASQ1, DNMT3A, COG7, ANKRD16, SHC4, TCIRG1,
GGPS1, SFT2D3, PRSS23, LRRN2, TGFB3, IDNK, SLC30A7, GM2A, TOMM40L, BCAT1, GSDMD, HOXB4, ATOH8, ZCCHC8, EXTL1, LYZ, TCTN1, XRCC5, ARHGEF7, LIMD2, ERCC6L2, RSPH9, CLIC5, STRADA, SESN2,
IL11RA, UBAP1, HOPX, ATP6V1G2, GMIP, PIK3AP1, RAPGEF1, ENPP4, PHLDB3, TNS1, TREX1, PDIA3, KCNE4, KALRN, PPRC1, IL9R, SP3, CREBBP, SERPINB12, PRPF40A, PTPRN, SLC13A4, R3HCC1L, PAK1, RPS4Y1,
CLEC2L, PTPRH, RPL18A, HIPK3, SMARCAD1, NSD2, PKDCC, FOXO4, MGA, STAC3, CTDSPL, ARL3, CACNA1H, MSX1, TUBB2B, BRPF1, RPL27A, BBOX1, TMEM170B, ZCCHC7, PRMT8, BTK, FBN1, MAU2, DYNC2H1,
APLF, ZNHIT2, UBE2L6, CDX2, LRP4, LPXN, VPS16, SIDT2, TNFRSF11B, TAOK3, ARL11, AEBP1, PLA2G4A, HOXB2, CPT1C, AAR2, PCK2, PTGFR, LRRFIP1, FADD, NPTXR, OLFML3, GNAO1, THBS2, FBXW4

Decreased expression (300):
SPIRE2 CACNA1F LHCGR RAB9B MT-CYB NR1D1 MT-CO2 SLC35F1 MAL2 NSD1 SPMAP2 EFHD1 MMP3 NRL COQ9 FBXO2 BAMBI PCP2 BHLHE40 PRKG2 MARCHF10 NUDT4 LTK ZNF536 SLC24A3
DDN OSBPL10 SLC23A3 SLC5A5 PTAR1 MEGF10 TMEM150C CABLES1 UTS2 ARMC2 CHRNA3 GJD2 SLC3A1 GABRD NPHP1 KLC3 DENND6B AFM IGFBP5 CMTM4 DNAJC11 UBXN11 CBLC LGI4 LACC1
ITGB1BP1 UIMC1 GAS2L3 LAT RASGEF1A MB TJP1 ATP1B2 DHRS7 BNIPL CLCNKB TMEM108 CLRN3 XKR4 RAPGEFL1 CRH RASGRF1 ARHGAP23 TMEM216 POLR3F SLC9A8 MOBP CELF3 CAPN8 ERMP1
GFI1B GARNL3 CDH15 RASD2 USP8 CHRNA10 ASGR1 CACNG5 PTH1R IMPG1 HCN3 PCSK6 GANC PEX1 HEXD SBK1 CUZD1 CNTNAP1 FNBP4 NR1D2 GDAP1L1 GPRIN1 MME SERPINA3 TMEM213
TFAP2C SLC30A9 SPEF2 HR HNF4A CTXN2 ALDH2 CAPZA3 ANKRD13B GDF11 SYT8 ANO10 SCG2 INPP5A VPS52 RFXANK CEP76 PDZD2 ITIH1 STAG2 AMN1 TRPM8 APLN INTS6 CHRNG
VASH2 SLC34A2 HECTD1 VILL MSI2 CEP170 GPAT2 FRY PIP5K1B CFLAR CTDNEP1 SLC25A3 MT-ND2 TMEM126B SLC27A5 GPR137 MGAT5B KHSRP SIPA1L2 ENPP2 LRRC4B SMPD4 IZUMO4 SFTPB HOXC8
PLA2G2C PTPN4 NAB1 HSPA4L SLC6A14 COLEC11 PARD6A RPAP3 BARX1 RAP1GDS1 IL1R1 MESD RANBP1 SOX12 KIF3C TMPRSS2 COL24A1 RNF150 UBFD1 SEPTIN3 GPR150 LMOD3 MAMDC4 SPECC1L KIF5C
SPINK5 ANO1 SUSD2 CHRNE PLD1 PGK1 GRIA2 NKAIN4 SGMS2 ZNF324 DEUP1 RUNDC3A ABCB10 NR5A1 CAMK2G AHSG SOX15 CCDC158 YY1 NTM CHM GRM3 FEM1C ZNF112 SAG
NKG7 PTGDS GABRG3 TULP3 SEMA6A EID2 SLC4A11 CLCN7 TOB1 PI4K2A LURAP1 TLX2 ZSCAN10 WNT2B BTBD10 HOXB6 ELAVL2 MARCHF7 ACTR8 RDH16 ST6GALNAC2 CSF2 ESRP1 MYO5B MUC13
GATA1 PPIG PNLIP SLC25A41 EXTL3 CRYBG2 ITGA7 FABP3 DNAH17 PLEKHG5 ATP2A3 CD1D CHAC1 GJC2 SCYL3 B3GAT2 SPATA19 CAMK4 SAMD14 ISOC1 TGFA RIT2 SOBP ARHGEF28 NECTIN4
ACRBP CPEB3 FNIP2 AJUBA CCNE1 PDE7B PGM5 SEPTIN8 TMEM81 FAM151A ADCYAP1 HGFAC ZNF382 SNAP91 KLF5 GJA5 USP54 ALDH4A1 KRT1 HCN1 KCNQ3 FBXL9P LRRTM1 TRHR KCND3
TIPIN SCTR TSC22D1 EGLN3 RAX ZFYVE28 SNPH CD46 MAP3K12 ROPN1L ADCY10 PALM PLPPR3 CDS1 KCNIP2 CALCRL PSTPIP2 RFX8 ACSL6 MPPED2 ZNF513 ZHX1 ELP5 PCLO OSBP2

Gene list: Tachycardia_Myocardial tissue_GSE7999
Study: GSE7999
Link: http://www.ncbi.nlm.nih.gov/geo/query/acc.cgi?acc=GSE7999
